# NONHSAG006908

Organism: Homo sapiens
Source: miEAA, NPInter precursor

microRNAs (7):
hsa-mir-137, hsa-mir-196a-2, hsa-mir-206, hsa-mir-32, hsa-mir-320a, hsa-mir-6807, hsa-mir-98
